Organism: Mus musculus
Source: DoRothEA, low-confidence levels D and E
Confidence scale: A (highest, curated) to E (lowest, predicted from motifs or co-expression)

Confidence E, negative mode of regulation (714):
2510002D24Rik, 4833439L19Rik, 6430571L13Rik, Aagab, Aamdc, Abca3, Abhd14b, Abhd4, Abhd8, Abi2, Acbd4, Acsf2, Adam11, Adamtsl3, Adarb1, Adcy5, Adcy9, Add1, Adgra2, Afap1, Agbl5, Agfg1, Ahdc1, Ahnak, Ak2,
Akt3, Aldh2, Alkbh5, Amigo1, Amot, Amotl1, Amz2, Ankmy2, Ankrd27, Ankrd6, Anks1, Ano6, Anxa6, Ap4s1, Apbb1, Arap1, Arhgap44, Arhgef17, Arhgef25, Arhgef37, Arid1b, Arl10, Arl3, Armcx1, Armcx2,
Arpc3, Arpc5l, Arpin, Arvcf, Asap2, Atn1, Atp1b2, Atp9a, B4gat1, Bace1, Bak1, Bbs9, Bbx, BC004004, BC034090, Bcas3, Bcl2, Bcl7a, Bcl9, Bcl9l, Bcor, Bcorl1, Bend5, Bex4, Bex6,
Bhlhb9, Bhmt2, Bicd2, Bicral, Bloc1s2, Bltp1, Bmerb1, Bmpr1a, Brd3, Brd3os, Bsdc1, Bysl, Bzw1, C1qbp, C1qtnf7, Ca11, Cab39l, Calcoco1, Calm3, Camta1, Cand2, Cap2, Capza1, Capza1b, Cavin1,
Cbfa2t2, Cbx7, Cc2d2a, Ccdc136, Ccndbp1, Ccni, Ccser2, Cct6a, Cd81, Cd99l2, Cdkl2, Cds2, Celsr2, Cep68, Cfl1, Chac2, Chd3, Clasp1, Clip3, Clip4, Clstn1, Clu, Cmbl, Cnnm3, Cntn1,
Cope, Crebbp, Crebl2, Creld1, Crmp1, Crtap, Cry2, Cryzl1, Ctdsp2, Ctdspl, Ctf1, Ctps1, Ctsf, Cux1, Cyb5r1, Cybrd1, Cyp27b1, Cyp2u1, Cyth3, Daam1, Dact3, Dbf4, Dcaf13, Dcp1b, Dct,
Dcun1d5, Dennd1a, Dennd2b, Dennd5a, Dip2c, Dixdc1, Dlg2, Dmd, Dnaaf9, Dnajb11, Dnajc18, Dock3, Dpf2, Dpp3, Dst, Dstyk, Dtx3, Dym, Dync1i1, Eda, Eef2, Efcab6, Efemp2, Efs, Eid2b,
Eif2d, Eif4b, Eif4e3, Eif4enif1, Eif5a, Eno2, Epb41l1, Ephx1, Epn2, Esrra, Esyt1, Evc, Evc2, Exoc4, Exoc6b, Exoc7, Extl3, Ezh1, Ezh2, F11r, Fam117a, Fam13c, Fam149a, Fam161b, Fam168a,
Fam220a, Fam228b, Fam50b, Fam53c, Fam8a1, Farsb, Fbln7, Fbxo17, Fbxo27, Fbxw4, Fkbp11, Fkbp8, Fn3k, Fnbp1, Foxj2, Foxn3, Foxo4, Foxp2, Foxp4, Fto, Ftsj1, Fxr1, Fxr2, Fxyd1, Fxyd6,
Fyco1, Fzd1, Fzd7, Gabbr1, Galnt11, Garnl3, Garre1, Gars1, Get1, Gga2, Ggct, Gid4, Gkap1, Glg1, Glrx3, Gnal, Gnao1, Gnaz, Gnb5, Gnl2, Gnl3, Gpatch4, Gprasp1, Gprasp2, Grik5,
Grk5, Gtf3c6, Habp4, Hdac11, Hdac5, Hebp1, Herc1, Hlf, Hnrnpab, Hprt1, Hspa1l, Iah1, Ids, Ift140, Ift38, Igbp1, Igsf8, Il1r2, Ilf2, Immp2l, Inpp4a, Ipo4, Iqsec1, Iqsec2, Irs1,
Iscu, Islr, Itgb5, Itpa, Itpkb, Itpr1, Jam3, Jazf1, Jcad, Kank1, Kank2, Katnal1, Kctd7, Kdm3b, Kif13a, Kif3a, Kiz, Klhdc8b, Klhl21, Klhl22, Kmt2a, Kpna2, Lamb2, Larp6, Ldb1,
Lix1l, Lnp1, Lonrf2, Lrch3, Lrig1, Lrp5, Lrrc23, Lrrc3, Lrrc59, Ltbp3, Ltv1, Lzts2, Lzts3, Maf1, Maged2, Magee1, Maob, Map3k3, Map4, Map4k2, Map7d1, Map7d3, Mapk3, Mapt, Marchf8,
Marf1, Mark4, Mbd5, Mecp2, Med21, Med29, Mettl1, Mettl16, Mettl24, Mical3, Mid2, Mief2, Mims2, Mllt10, Mllt3, Mllt6, Moap1, Mob2, Mpdu1, Mpdz, Mphosph8, Mpp2, Mrpl12, Mrpl15, Mrpl47,
Mrto4, Mta3, Mtcl2, Mtfp1, Mtss2, Mturn, Muc1, Mvb12b, Mxi1, Myh10, Nacad, Natd1, Nbea, Ncor2, Nde1, Ndn, Ndrg3, Nek9, Neo1, Nfe2l1, Nfic, Nfix, Nicn1, Nip7, Nkd1,
Nlgn2, Nme1, Nmnat3, Noc3l, Nop56, Npas3, Npr2, Nptxr, Nr3c1, Nr3c2, Nras, Nrg2, Nudcd3, Numa1, Nxn, Nxnl2, Nxph3, Oaz2, Obscn, Olfml2a, Optn, Ostc, Oxr1, Pacs1, Pacsin3,
Paics, Pak1ip1, Palm, Pard3, Pard3b, Pbx1, Pbx3, Pbxip1, Pcdhb10, Pcdhb11, Pcdhb12, Pcdhb4, Pcdhb6, Pcdhb8, Pcdhgb6, Pcdhgb7, Pcyox1, Pde4a, Pdgfc, Pdk2, Pdss1, Peg10, Peg3, Peli3, Pfkm,
Pgd, Pgm5, Pgr, Phc1, Phf1, Phf13, Phf2, Phf20, Phf21a, Pigw, Pip4k2b, Pip4p2, Pip5k1c, Pja1, Pkd1, Plcg1, Pld6, Plekha5, Pmm2, Pnma1, Pnp, Pnp2, Pnpla7, Polr1c, Polr2c,
Pomgnt2, Pop1, Ppib, Ppm1a, Ppm1m, Ppp1r12b, Ppp1r26, Ppp1r3f, Ppp1r3g, Ppp3cb, Prdm11, Prickle1, Prickle2, Prkaa2, Prmt2, Prpf40b, Prr12, Prune1, Psip1, Psma3, Psma4, Psma5, Psmd14, Ptpn21, Ptpru,
Ptrh2, Ptx3, Pygo1, R3hdm2, Rab11fip3, Rab5b, Rabgap1, Rai1, Rai2, Ralbp1, Ran, Rars1, Rbfox2, Rbsn, Reck, Retreg2, Rex2, Rilpl1, Rims3, Ripor1, Rnf150, Rnf180, Rnf38, Rpl22l1, Rprd2,
Rras, Rrp36, Rtl5, Rusc2, Ryk, Ryr2, Sall2, Sap30l, Saxo6, Sbf2, Scaper, Scmh1, Scrn1, Seh1l, Sema4c, Septin6, Serpinb1a, Serpinb1b, Serpinb1c, Sgsm1, Sh3bgrl, Shf, Sik2, Six5, Ski,
Slc12a4, Slc20a1, Slc22a17, Slc25a23, Slc25a42, Slc25a5, Slc27a1, Slc29a1, Slc35b1, Slc41a1, Slc50a1, Smarca1, Smarca2, Smarcc2, Smg6, Smim10l2a, Smyd4, Snap47, Snn, Snrpd1, Snrpg, Snrpn, Snx21, Snx27, Snx33,
Sobp, Sorbs2, Spaca9, Spart, Spata6, Spin1, Sppl2a, Sptan1, Sptbn1, Sra1, Srp19, Srprb, Ssbp2, Sspn, St3gal3, St6galnac2, St6galnac6, St7, Stat5b, Stox2, Stx7, Stxbp1, Stxbp2, Syne1, Syngr1,
Tab2, Tbc1d5, Tbkbp1, Tbl1x, Tcf7l1, Tef, Tenm3, Tfdp2, Thra, Thrb, Tigar, Timm17a, Timm23, Tlcd1, Tle2, Tle5, Tln1, Tmcc2, Tmed4, Tmem106c, Tmem109, Tmem140, Tmem185a, Tmem200b, Tmem208,
Tmem245, Tmem25, Tmem35a, Tmem8b, Tmod2, Tnfsf12, Tnrc18, Tnrc6c, Tns1, Tns2, Tob2, Tom1l2, Tomm40, Tomm7, Tor1aip1, Tppp, Tprg1l, Trappc14, Trappc9, Tshz1, Tshz3, Tspan9, Tspoap1, Tspyl4, Ttbk2,
Ttc28, Ttc7b, Ttll3, Ttyh2, Tub, Tulp3, Txn1, Txndc17, Tyw3, Ubash3b, Ube2e2, Uchl3, Uchl4, Uck2, Ulk2, Unc45a, Usp11, Usp13, Ust, Utp15, Vamp2, Vat1, Vegfb, Vezf1, Vgll4,
Vstm4, Wasf2, Wdr6, Wdr77, Wdtc1, Wfikkn2, Wfs1, Wwox, Ypel1, Ypel4, Ypel5, Zbtb10, Zbtb38, Zc3h10, Zc3h7b, Zc4h2, Zdhhc15, Zer1, Zfp106, Zfp174, Zfp28, Zfp354c, Zfp362, Zfp36l1, Zfp395,
Zfp534, Zfp574, Zfp637, Zfp647, Zfp687, Zfp704, Zfp760, Zfp820, Zfp853, Zfp9, Zfp942, Zfp943, Zfp944, Zfp945, Zfp946, Zfp947, Zfp978, Zfp979, Zfp980, Zfp981, Zfp984, Zfp985, Zfp986, Zfp987, Zfp988,
Zfp989, Zfp990, Zfp991, Zfp992, Zfp993, Zfp994, Zfp995, Zfta, Zfyve21, Zfyve9, Zmym3, Zmynd11, Zswim5, Zswim9

Transcription factor: Zbtb4 (zinc finger and BTB domain containing 4)
